GO term: 1,4-alpha-oligoglucan phosphorylase activity
Species: Gallus gallus
Database: Gene Ontology annotations
Description: Catalysis of the reaction: 1,4-alpha-D-glucosyl(n) + phosphate = 1,4-alpha-D-glucosyl(n-1) + alpha-D-glucose 1-phosphate.
Identifier: GO:0004645
Parent terms: is a hexosyltransferase activity
Child terms with annotated genes: glycogen phosphorylase activity (2)
Aspect: molecular function
Evidence codes: IEA electronic annotation

Genes annotated directly (3):
- LOC121109235 (thymidine phosphorylase): enables, IEA
- PYGB (phosphorylase, glycogen; brain): enables, IEA
- PYGL (phosphorylase, glycogen, liver): enables, IEA
